Organism: Drosophila melanogaster
Source: FlyEnrichr library GO Biological Process GeneRIF
Set type: genes linked to the term through PubMed papers that mention both

Genes (17):
- AGO1 (Argonaute-1)
- BRWD3 (BRWD3)
- chinmo (Chronologically inappropriate morphogenesis)
- CrebA (Cyclic-AMP response element binding protein A)
- dpp (decapentaplegic)
- EcR (Ecdysone receptor)
- InR (Insulin-like receptor)
- larp (La related protein)
- myo (myoglianin)
- Nmnat (Nicotinamide mononucleotide adenylyltransferase)
- Notum (notum)
- PGRP-LF (Peptidoglycan recognition protein LF)
- prd (paired)
- san (separation anxiety)
- Tak1 (TGF-beta activated kinase 1)
- vtd (verthandi)
- wg (wingless)

Gene set: negative regulation of growth (GO:0045926)
